Organism: Danio rerio
Source: ZFIN single-gene phenotypes, by affected structure or process
Aspect: biological process

Genes whose perturbation gives this phenotype (1):
- prpf8 (pre-mRNA processing factor 8): (disrupted) prpf8<gl1/gl1> ZDB-PUB-130708-8

Further genes annotated to more specific terms (4):
- epas1b (endothelial PAS domain protein 1b)
- cerkl (CERK like autophagy regulator)
- ssrp1a (structure specific recognition protein 1a)
- nphp4 (nephronophthisis 4)

Phenotype: regulation of apoptotic process
Any process that modulates the occurrence or rate of cell death by apoptotic process.
Identifier: GO:0042981
Parent terms: is a regulation of programmed cell death
Regulates: regulates apoptotic process
Child terms with annotated genes: positive regulation of apoptotic process (1); negative regulation of apoptotic process (2); regulation of neuron apoptotic process (1); regulation of apoptotic signaling pathway (1)
